Organism: Homo sapiens
Source: Enrichr library BioPlex 2017
Set type: proteins that physically interact with the named protein or belong to its complex
Resource: http://bioplex.hms.harvard.edu/

Genes (32):
- MAP2K5 (mitogen-activated protein kinase kinase 5)
- TINAG (tubulointerstitial nephritis antigen)
- MMP10 (matrix metallopeptidase 10)
- FBXO28 (F-box protein 28)
- FRMD1 (FERM domain containing 1)
- IFT57 (intraflagellar transport 57)
- CGNL1 (cingulin like 1)
- CORO1A (coronin 1A)
- ABRAXAS2 (abraxas 2, BRISC complex subunit)
- LIME1 (Lck interacting transmembrane adaptor 1)
- ZNF764 (zinc finger protein 764)
- COMMD10 (COMM domain containing 10)
- SP6 (Sp6 transcription factor)
- RGCC (regulator of cell cycle)
- IKBIP (IKBKB interacting protein)
- TRIM44 (TRIM family member 44)
- SYBU (syntabulin)
- CD2BP2 (CD2 cytoplasmic tail binding protein 2)
- NELL2 (neural EGFL like 2)
- ZNF263 (zinc finger protein 263)
- PFDN4 (prefoldin subunit 4)
- RAC1 (Rac family small GTPase 1)
- DTNBP1 (dystrobrevin binding protein 1)
- CLEC11A (C-type lectin domain containing 11A)
- TSPYL6 (TSPY like 6)
- DEUP1 (deuterosome assembly protein 1)
- RALYL (RALY RNA binding protein like)
- EVL (Enah/Vasp-like)
- STAM (signal transducing adaptor molecule)
- CERT1 (ceramide transporter 1)
- GPR156 (G protein-coupled receptor 156)
- OIP5 (Opa interacting protein 5)

Set: TRAF7
